Phenotype: decreased GU repeat RNA binding
Species: Schizosaccharomyces pombe
Database: PomBase single-locus phenotype annotations
Description: A molecular function phenotype in which an interaction between a protein and GU repeat regions in an RNA is decreased. One of the relevant gene products may be encoded by the mutated gene, or both the RNA and protein may be encoded by genes other than the mutated one.
Identifier: FYPO:0004289
Synonyms: decreased protein-GU repeat RNA interaction; reduced GU repeat RNA binding
Parent terms: is a decreased protein-RNA interaction

Genes whose perturbation gives this phenotype (1):
- tsn1 (translin): tsn1-R194G (amino_acid_mutation, Not assayed or wild type, gel electrophoresis) PMID:20081200; tsn1-Q89A (amino_acid_mutation, Not assayed or wild type, gel electrophoresis) PMID:20081200; tsn1-K90A (amino_acid_mutation, Not assayed or wild type, gel electrophoresis) PMID:20081200; 6 more
